# ribosomal small subunit export from nucleus

Organism: Canis lupus familiaris
Source: Gene Ontology annotations
Aspect: biological process
Evidence codes: IBA biological aspect of ancestor; IEA electronic annotation

The directed movement of a ribosomal small subunit from the nucleus into the cytoplasm.

Genes annotated directly (6):
- LOC119867725 (GTP-binding nuclear protein Ran-like): involved in, IBA
- BUD23 (BUD23 rRNA methyltransferase and ribosome maturation factor): involved in, IBA
- NUP88 (nucleoporin 88): involved in, IEA
- RAN (RAN, member RAS oncogene family): involved in, IBA
- NPM1 (nucleophosmin 1): involved in, IEA
- A0A8I3PQH9: involved in, IEA

Genes annotated directly: involved in, IBA; IEA (5):
A0A8I3PA33, LTV1, NOP9, XPO1, A0A8I3NQX9

Identifier: GO:0000056
Synonyms: ribosomal small subunit export from cell nucleus; ribosomal small subunit export out of nucleus; ribosomal small subunit transport from nucleus to cytoplasm; ribosomal small subunit-nucleus export
Parent terms: is a ribosomal subunit export from nucleus
